# abnormal sensory neuron innervation pattern

Organism: Mus musculus (genes given as human orthologs)
Source: Harmonizome dataset MPO Gene-Phenotype Associations
Set type: phenotype
Association: gene-phenotype associations from phenotyping studies of knockout mice
Measurement: association by various assays depending on phenotype

any changes in the placement, morphology or number of sensory nerve fibers to sensory termini or to spinal cord (Mammalian Phenotype Ontology, MP_0000968)

Genes (81):
- ACAN (aggrecan)
- ADCY3 (adenylate cyclase 3)
- BDNF (brain derived neurotrophic factor)
- BMP4 (bone morphogenetic protein 4)
- CACNA1D (calcium voltage-gated channel subunit alpha1 D)
- CACNA1F (calcium voltage-gated channel subunit alpha1 F)
- CACNB3 (calcium voltage-gated channel auxiliary subunit beta 3)
- CALCB (calcitonin related polypeptide beta)
- CHD7 (chromodomain helicase DNA binding protein 7)
- CHL1 (cell adhesion molecule L1 like)
- CHRNA10 (cholinergic receptor nicotinic alpha 10 subunit)
- CHRNA9 (cholinergic receptor nicotinic alpha 9 subunit)
- CNTN2 (contactin 2)
- DCC (DCC netrin 1 receptor)
- DLX5 (distal-less homeobox 5)
- EBF2 (EBF transcription factor 2)
- EBF3 (EBF transcription factor 3)
- EFNA2 (ephrin A2)
- EFNA5 (ephrin A5)
- EGFR (epidermal growth factor receptor)
- EPHA5 (EPH receptor A5)
- EPHB1 (EPH receptor B1)
- EPHB2 (EPH receptor B2)
- ERBB2 (erb-b2 receptor tyrosine kinase 2)
- ERBB4 (erb-b2 receptor tyrosine kinase 4)
- ESR2 (estrogen receptor 2)
- ETV1 (ETS variant transcription factor 1)
- FBXO45 (F-box protein 45)
- FGF10 (fibroblast growth factor 10)
- FGFR3 (fibroblast growth factor receptor 3)
- FRZB (frizzled related protein)
- GABRA5 (gamma-aminobutyric acid type A receptor subunit alpha5)
- GABRB2 (gamma-aminobutyric acid type A receptor subunit beta2)
- GABRB3 (gamma-aminobutyric acid type A receptor subunit beta3)
- GAP43 (growth associated protein 43)
- GATA3 (GATA binding protein 3)
- GFI1 (growth factor independent 1 transcriptional repressor)
- GPR143 (G protein-coupled receptor 143)
- HOXD1 (homeobox D1)
- IGF1 (insulin like growth factor 1)
- KCNMA1 (potassium calcium-activated channel subfamily M alpha 1)
- KLF7 (KLF transcription factor 7)
- L1CAM (L1 cell adhesion molecule)
- LMX1B (LIM homeobox transcription factor 1 beta)
- MYO7A (myosin VIIA)
- NDN (necdin, MAGE family member)
- NGF (nerve growth factor)
- NGFR (nerve growth factor receptor)
- NMNAT2 (nicotinamide nucleotide adenylyltransferase 2)
- NPPC (natriuretic peptide C)
- NPR2 (natriuretic peptide receptor 2)
- NRG1 (neuregulin 1)
- NRP2 (neuropilin 2)
- NTF3 (neurotrophin 3)
- NTF4 (neurotrophin 4)
- NTRK2 (neurotrophic receptor tyrosine kinase 2)
- NTRK3 (neurotrophic receptor tyrosine kinase 3)
- OLIG2 (oligodendrocyte transcription factor 2)
- OR10A2 (olfactory receptor family 10 subfamily A member 2)
- OR10A4 (olfactory receptor family 10 subfamily A member 4)
- OR10A5 (olfactory receptor family 10 subfamily A member 5)
- OR8A1 (olfactory receptor family 8 subfamily A member 1)
- PAX2 (paired box 2)
- PAX8 (paired box 8)
- PLXNA4 (plexin A4)
- POU4F2 (POU class 4 homeobox 2)
- POU4F3 (POU class 4 homeobox 3)
- PSAP (prosaposin)
- RELN (reelin)
- RUNX3 (RUNX family transcription factor 3)
- SCRIB (scribble planar cell polarity protein)
- SEMA3A (semaphorin 3A)
- SH2D3C (SH2 domain containing 3C)
- SLC17A8 (solute carrier family 17 member 8)
- SLITRK6 (SLIT and NTRK like family member 6)
- TENM2 (teneurin transmembrane protein 2)
- TENM3 (teneurin transmembrane protein 3)
- TRPC2 (transient receptor potential cation channel subfamily C member 2 (pseudogene))
- VAX1 (ventral anterior homeobox 1)
- VAX2 (ventral anterior homeobox 2)
- ZEB1 (zinc finger E-box binding homeobox 1)

Link: http://www.informatics.jax.org/searches/Phat.cgi?id=MP:0000968
